Disease: intellectual developmental disorder with dysmorphic facies and behavioral abnormalities
Species: Drosophila melanogaster
Database: Alliance of Genome Resources disease annotations
Description: An autosomal dominant intellectual developmental disorder that has material basis in heterozygous mutation in FBXO11 gene on chromosome 2p16.
Identifier: DOID:0061129
Synonyms: FBXO11-related NDD; FBXO11-related neurodevelopmental disorder; IDDFBA
Parent terms: is a autosomal dominant intellectual developmental disorder; is a syndrome; is a Facies
Evidence codes: IEA electronic annotation

Associated genes (1):
- FBXO11 (F-box protein 11): implicated via orthology, IEA based on FBXO11 (Hsa)
